Cell type: Monocyte, Brain, Glioma
Species: Mus musculus
Database: CellMarker 2.0
Cell Ontology: CL:0000576
Papers: Single-cell RNA sequencing reveals functional heterogeneity of glioma-associated brain macrophages. Nature communications 2021 (PMID 33608526)
Tissue: Brain
Condition: Glioma

Marker genes (6):
- Gda (guanine deaminase): experiment (PMID 33608526)
- Sell (selectin, lymphocyte): experiment (PMID 33608526)
- Emilin2 (elastin microfibril interfacer 2): experiment (PMID 33608526)
- Itga4 (integrin alpha 4): experiment (PMID 33608526)
- Hp (haptoglobin): experiment (PMID 33608526)
- Lgals3 (lectin, galactose binding, soluble 3): experiment (PMID 33608526)
